TLE6 (Homo sapiens): relations recorded in curated interaction databases

TLE6 interacts with BDNF (IntAct) [PMID 32814053]; FOXG1 (BioGRID) [PMID 16314515]; KHDC3L (IntAct) [PMID 25542835]; KIF14 (BioGRID) [PMID 31586073]; KLK6 (IntAct) [PMID 32814053]; NLRP5 (IntAct) [PMID 25542835]; NLRP7 (IntAct) [PMID 37148315]; NUDC (IntAct) [PMID 25036637]; OOEP (IntAct) [PMID 25542835]; RIPK3 (BioGRID) [PMID 29883609]; RPL14 (IntAct/BioGRID) [PMID 21988832]; TRIM54 (BioGRID) [PMID 31391242].
TLE6 is in a complex with KHDC3L (IntAct/CORUM) [PMID 14681455, 25542835, 27525657, 29606347, 37148315]; NLRP2 (IntAct) [PMID 14681455, 25542835, 27525657, 29606347, 37148315]; NLRP5 (IntAct/CORUM) [PMID 14681455, 25542835, 27525657, 29606347, 37148315]; NLRP7 (IntAct) [PMID 14681455, 25542835, 27525657, 29606347, 37148315]; OOEP (IntAct/CORUM) [PMID 14681455, 25542835, 27525657, 29606347, 37148315]; PADI6 (IntAct) [PMID 14681455, 25542835, 27525657, 29606347, 37148315].